Gene list: PMC3407948-emmm0004-0603-SD2.xls-BRG1-signature-UP-REGULATED TRANSCRIPTS
Species: Homo sapiens
Database: Enrichr library Rummagene signatures
Study: PMC3407948
Set type: gene sets mined from supplementary tables of open-access papers
Resource: https://rummagene.com/

Labelled up (366):
MUC3B, NACC1, PSG4, UPK3A, KRT86, CEACAM5, ECSCR, MUC3A, CEACAM7, PSG7, ULBP3, SHROOM3, SIGLEC6, BHLHE40, RPS6KA5, EFNB3, IFI30, PARP11, DOK4, CPA4, ADD3, OR4C46, SDR42E1, MUSK, SALL2,
TTLL6, NUP62CL, A2M, MYO1G, EHD2, KCNV1, BMF, PSG1, ITPKA, SPARC, CTHRC1, GREB1, CDS1, NMNAT2, NIPSNAP3A, CRISPLD2, TM6SF1, GRIA3, YES1, AXIN2, IL4I1, APOA2, DYNC1I1, CD33, FKBP9,
HNRNPA3, MYLK, HLA-DOA, PCDHB10, GPR155, ZNF629, PDGFA, TCF23, COL12A1, CRYBA4, SIGLEC16, SLCO4C1, F9, ACSL4, PHLDB2, IFI44, SERPINE1, KCND1, ABCA1, DAZ3, CSRNP1, TENT5C, ANKRD6, CD8B, ITGBL1,
BTN2A3P, CCR3, RAD18, IFIT1, LAMB1, FUT1, SEMA3A, GBP3, NELL2, NAP1L5, CORO2A, BPNT2, TP53I11, GPR149, ZSCAN4, TSPAN7, GPRC5B, CXXC5, MARCHF10, PPID, CLDN23, PODXL, ST8SIA5, TFAP2B, GRIK2,
CDH4, NDRG1, NUPR1, SPSB1, KLHDC8B, PTPRR, LY96, DAZ4, CLIC5, ACP5, ICAM1, CYP4V2, MAP4, DNAAF19, FLT1, KIF1C, LYPD1, SPIN1, EDN1, SIGLEC11, TCEAL8, IL1B, GPR137B, LGALS3, DAZ1,
ANXA3, FRY, P2RY10, WDFY3, MICU2, PLXND1, RASGEF1B, RBBP9, FAM110D, PSG3, S100A4, CANX, MSX1, PMP22, SLC45A1, KCNE1, INHBA, MTPN, PHLPP1, TAGLN, ARMCX2, NIPSNAP3B, RGS6, MIDN, KCTD10,
P2RY2, OR51E1, DSP, RAB43, REEP3, ZFPM2, UNC5C, KRT83, GDF15, PCDHB9, LTBP1, SIT1, SEC14L4, PRRX1, CD8B2, FOLH1B, CEACAM6, CCNG2, IFIT1B, ENO2, KRT33A, GPM6A, IL2RB, CALB1, SLITRK6,
PPP2R3A, ADAMTS18, OPHN1, TNFSF13, TMEM62, CAMLG, TRAF3IP3, MCAM, DRD5, LARP6, DAZ2, LRRC8E, GLRX, BDKRB1, PDE2A, CLCA4, FZD3, VEGFC, NAT2, SEC63, KCNN3, SEC61G, TRIM42, SPEG, LAPTM5,
SSBP2, RGMA, R3HDM2, TAGAP, TPBG, IGFBP6, DAZL, F7, KRTAP3-3, AGT, UQCRB, IFNLR1, FSTL3, CDKN1C, DENND2C, GYS2, GNG13, HDAC4, SLC37A2, ARSI, TIE1, MR1, KLHDC8A, HTRA1, PLAC1,
FGFR3, PNMA2, DLG3, TAC1, DMXL1, MMEL1, NAT1, PAX4, NPAS3, CEACAM1, NPFFR2, TFPI2, DTD1, EFNA4, BMP15, SLC30A6, IL7R, SP5, NRN1, EPAS1, F13A1, LYPD5, TOX2, ULBP1, SLC44A2,
BTN2A2, IRF5, LHX4, MYCT1, TRERF1, NRP1, PARVG, PPARG, PTGIS, LGI4, BTN2A1, MYF5, PTPRB, GTPBP1, TSPAN6, HYI, FMO4, PSCA, GBP1, MYOZ3, IRS1, TLR3, TANC2, NTN4, FLI1,
PRPH, TMEM92, CNN1, SERPINB9, HIVEP1, LDAF1, CD63, TMEM139, APOC3, PHACTR4, GALE, ST18, CHST15, TM9SF3, SERPINB1, PSPH, AIPL1, SERPINB2, AHR, FOXO4, CTSW, GNAZ, NLRP12, ADIPOQ, ARHGDIB,
IRX4, HEATR4, C1QC, AKAP14, NDRG2, TNKS2, TDRD6, TRPC4, SKP1, MXRA7, BTG3, OTX2, TENM1, LTB, PCDH1, BPNT1, PATJ, TPM3, PLEKHA5, DOCK8, FHIT, GBP2, GPER1, IL11, CD86,
RASGRF1, ACVRL1, HPS3, NTRK3, KIF26B, ADAP2, TXK, KITLG, WNT7B, PLEKHA4, ANXA1, SRC, PTX3, FOLH1, MOXD1, PSG6, SIGLEC10, SLC1A5, ARSJ, PLCXD3, GREM1, PSG9, PTHLH, PSG8, TPD52L1,
RAB2B, SYTL4, MLKL, TNFRSF17, ULBP2, AQP1, TBK1, AMPD3, FBLIM1, CYP2B6, S100Z, ELOVL7, STING1, ISLR2, KCNJ8, C9
